# Perinuclear cardiomyocyte vacuolization

Organism: Homo sapiens
Source: Human Phenotype Ontology gene annotations

Formation of vacuoles, i.e., membrane-bound organelles, in the portion of the cytoplasm near the nucleus within myocytes of the heart.

Genes with this phenotype in their diseases (1):
- RPL3L (ribosomal protein L3 like): cardiomyopathy, dilated, 2D (OMIM:619371, 2/2)

Identifier: HP:0033997
Parent terms: is a Abnormal cardiomyocyte morphology
